# CTD-2072I24.1

Organism: Homo sapiens
Source: miEAA, NPInter mature

microRNAs (1):
- hsa-miR-106a-3p
